Disease: endometriosis of uterus
Species: Danio rerio
Database: Alliance of Genome Resources disease annotations
Description: A uterine disease that is characterized by the presence of endometrial tissue grows outside of the endometrium, such as into the myometrium.
Identifier: DOID:288
Synonyms: adenomyosis; endometriosis interna; endometriosis of myometrium; myometrium endometriosis; uterine adenomyosis
Parent terms: is a endometriosis; is a uterine disease
Evidence codes: IEA electronic annotation

Associated genes (7):
- dnmt3aa (DNA methyltransferase 3 alpha a): marker via orthology, IEA based on DNMT3A (Hsa)
- dnmt3bb.1 (DNA methyltransferase 3 beta, tandem duplicate b.1): marker via orthology, IEA based on DNMT3B (Hsa)
- dnmt3ba (DNA methyltransferase 3 beta, duplicate a): marker via orthology, IEA based on DNMT3B (Hsa)
- dnmt3ab (DNA methyltransferase 3 alpha b): marker via orthology, IEA based on DNMT3A (Hsa)
- dnmt1 (DNA methyltransferase 1): marker via orthology, IEA based on DNMT1 (Hsa)
- dnmt3bb.3 (DNA methyltransferase beta, tandem duplicate b.3): marker via orthology, IEA based on DNMT3B (Hsa)
- dnmt3bb.2 (DNA methyltransferase 3 beta, tandem duplicate b.2): marker via orthology, IEA based on DNMT3B (Hsa)
